ZNF707
Homo sapiens, Enrichr library BioPlex 2017

Set type: proteins that physically interact with the named protein or belong to its complex
Resource: http://bioplex.hms.harvard.edu/

Genes (35):
CENPB, NRDC, ZNF689, RPL5, LTBP4, ZMYM6, MRPS7, MRPS35, ZNF579, CSNK2A1, PRKAR2B, ZNF273, UBE2O, C1QBP, PTCD3, TRIM26, ZNF324, MRPS26, TRIM28, NKTR, ZNF316, ZNF747, RBAK, ZNF445, USP34,
TRIM39, RPL10A, MRPS18C, TOR2A, DAP3, MRPS31, MRPS10, SIRT1, MRPS9, ZNF92
